Organism: Xenopus laevis
Source: Alliance of Genome Resources disease annotations
Evidence codes: IEA electronic annotation

Associated genes (2):
- hsf4.L (heat shock transcription factor 4 L homeolog): implicated via orthology, IEA based on HSF4 (Hsa)
- hsf4.S (heat shock transcription factor 4 S homeolog): implicated via orthology, IEA based on HSF4 (Hsa)

Disease: cataract 5 multiple types
A cataract that has material basis in heterozygous mutation in the gene that encodes heat-shock transcription factor-4 (HSF4) on chromosome 16q22.
Identifier: DOID:0110255
Synonyms: CAM; Cataract, Marner Type; CTM; CTRCT5; early onset cataract; HSF4-RELATED DISORDER
Parent terms: is a autosomal dominant disease; is a cataract
